Compounds and their targets, Probes & Drugs
Organism: Homo sapiens

Niraxostat: XDH (inhibitor; biochemical pActivity 8.24)
TIGULIXOSTAT: XDH (inhibitor; biochemical pActivity 8.47)
BENDAZAC: XDH (inhibitor; drug target)
Pterin-6-aldehyde: XDHA (biochemical pActivity 6.99); XDH (biochemical pActivity 8.75); MR1 (activator; covalent)
compound 20 [PMID: 34432979]: XIAP (binding agent; biochemical pActivity 7.4); BIRC2 (binding agent; biochemical pActivity 7.1); RIPK2 (cellular pActivity 9.1)
PD146987: XIAP (biochemical pActivity 4.0)
PD147392: XIAP (biochemical pActivity 4.14); BIRC7 (biochemical pActivity 4.31)
PD145264: XIAP (biochemical pActivity 4.17)
PD147634: XIAP (biochemical pActivity 4.17)
PD145541: XIAP (biochemical pActivity 4.22)
PD145537: XIAP (biochemical pActivity 4.24); BIRC7 (biochemical pActivity 4.17)
PD146786: XIAP (biochemical pActivity 4.26)
PD147330: XIAP (biochemical pActivity 4.29); BIRC7 (biochemical pActivity 4.5)
PD147258: XIAP (biochemical pActivity 4.3)
PD147511: XIAP (biochemical pActivity 4.31)
PD147806: XIAP (biochemical pActivity 4.34)
PD145774: XIAP (biochemical pActivity 4.42)
PD146552: XIAP (biochemical pActivity 4.43); BIRC7 (biochemical pActivity 4.62)
PD146232: XIAP (biochemical pActivity 4.46)
PD147183: XIAP (biochemical pActivity 4.5); BIRC7 (biochemical pActivity 4.16)
PD145933: XIAP (biochemical pActivity 4.51)
PD147299: XIAP (biochemical pActivity 4.51)
PD147450: XIAP (biochemical pActivity 4.51)
PD145248: XIAP (biochemical pActivity 4.52)
PD146976: XIAP (biochemical pActivity 4.52)
PD147078: XIAP (biochemical pActivity 4.52)
PD146431: XIAP (biochemical pActivity 4.54)
PD147291: XIAP (biochemical pActivity 4.54)
PD146485: XIAP (biochemical pActivity 4.6)
PD146032: XIAP (biochemical pActivity 4.62); BIRC7 (biochemical pActivity 4.17)
PD145786: XIAP (biochemical pActivity 4.66)
PD147923: XIAP (biochemical pActivity 4.7)
PD145674: XIAP (biochemical pActivity 4.82)
PD146023: XIAP (biochemical pActivity 4.82)
PD146890: XIAP (biochemical pActivity 4.84)
PD146113: XIAP (biochemical pActivity 4.87)
PD147115: XIAP (biochemical pActivity 4.89)
PD084256: XIAP (biochemical pActivity 5.08); BIRC2 (biochemical pActivity 7.36)
PD146017: XIAP (biochemical pActivity 5.15)
PD147462: XIAP (biochemical pActivity 5.25)
